Gene set: DIGE-CIAc12 and CICc12 common not in WT
Species: Homo sapiens
Database: Enrichr library Enrichr Users Contributed Lists 2020
Set type: gene lists contributed by users
Resource: https://maayanlab.cloud/Enrichr

Genes (214):
AACS, ABCC4, ABHD11, ACOX1, ACSS2, ADNP, AKT1, AKT1S1, ANTXR1, AP1S1, ARID2, ARSA, ASH2L, ATP13A1, ATP6V1E2, AUP1, BCL2L1, BET1, BIRC2, BLOC1S6, BRAT1, BRCC3, BSDC1, CALB2, CCDC134,
CD276, CDK4, CHERP, CHMP7, CHTOP, CKS2, CLK3, CLU, CNOT2, COA6, COL1A1, COMMD1, COX6C, CRLF3, CWC15, DCBLD2, DDX20, DNAH9, DNAJB6, DNAJC2, DNAJC3, DNASE2, DPY30, DRAP1, DRG2,
DSC1, ECSIT, EIF2B5, ELOVL5, ELP2, ENY2, EPG5, EVPL, FCHO2, FECH, FIP1L1, FNDC3A, FOXRED1, GALNT1, GCSH, GGACT, GLA, GPATCH4, GPHN, GRN, GSTZ1, GTF2E2, GTF2H1, GYG1, HELLS,
HINT3, HMG20A, HMOX1, HOOK3, HS1BP3, HSDL1, HTATSF1, IFT20, IGLL1, IGLL5, IVNS1ABP, KCMF1, KCTD9, KDELR1, KIF18A, KRAS, LAMA5, LAMB3, LAMTOR3, LIMS1, LIPA, LPCAT4, LRBA, LSS, LTN1,
LYRM7, MAPKAP1, MB21D2, MEA1, MICU2, MNAT1, MRPL17, MRPS21, MRPS23, MRPS34, MSRB3, MTX3, MVD, MXRA7, MYCBP, NBAS, NCAPH, NCOA7, NDFIP1, NDRG1, NDUFA12, NDUFA2, NDUFB5, NELFE, NSUN5,
NSUN5P2, NUP153, NUP85, ORC3, OTUD7B, PAF1, PAIP2, PDRG1, PDXDC1, PDXDC2P, PI4KA, PIGK, PIN4, PLCH2, PLEKHG4, PLP2, POLE4, PPCDC, PPFIBP1, PPIL4, PPP3CA, PREB, PRKAR1B, PTGDS, QTRT1,
RAB4A, RBX1, RCN3, RDH14, RGS10, RIF1, RINT1, RNF114, RPAP1, RRP12, RTTN, RUFY1, SAMHD1, SCAMP1, SEMA3C, SERPINB12, SERPINB3, SERPINB4, SF3B5, SFT2D2, SLC1A4, SLC20A2, SLC35F6, SLC44A1, SPATS2,
SPCS3, SSU72, STX18, STX6, SUN2, TAF8, TBC1D22B, TGOLN2, TIMELESS, TIMM23, TIMM23B, TMA7, TMA7B, TMEM109, TMEM14B, TMEM14C, TMEM14DP, TMEM14EP, TMEM258, TNFAIP8, TNFRSF10A, TNFRSF10B, TNFRSF10C, TNFRSF10D, TP53,
TPMT, TRIM32, TRIM56, TRMT11, TRMT5, UBFD1, UQCC1, UQCC3, URI1, WASF2, YARS2, YME1L1, YY1, ZC3HC1
